Compound: IRAK-4 protein kinase inhibitor 2
Species: Homo sapiens
Database: Probes & Drugs

Targets (7):
- RAB9A (RAB9A, member RAS oncogene family): biochemical pActivity 5.85
- RORC (RAR related orphan receptor C): biochemical pActivity 6.07
- SMN1 (survival of motor neuron 1, telomeric): biochemical pActivity 4.95
- ALDH1A1 (aldehyde dehydrogenase 1 family member A1): biochemical pActivity 5.35
- NPC1 (NPC intracellular cholesterol transporter 1): biochemical pActivity 5.45
- GRM5 (glutamate metabotropic receptor 5): cellular pActivity 4.54
- IRAK4 (interleukin 1 receptor associated kinase 4): biochemical pActivity 5.4
